mitochondrial large ribosomal subunit
Homo sapiens, Harmonizome dataset GO Cellular Component Annotations 2015

The larger of the two subunits of a mitochondrial ribosome. Two sites on the ribosomal large subunit are involved in translation: the aminoacyl site (A site) and peptidyl site (P site). (Gene Ontology, GO_0005762)

Link: http://amigo.geneontology.org/amigo/term/GO:0005762
Set type: cellular component

Genes (22):
MRPS24 MRPL23 MRPL55 MRPL36 MRPL13 MRPL16 MRPL33 MRPL47 MRPL17 MRPL49 MRPL10 MRPL27 MRPL51 MRPL58 NSUN4 MRPL52 MRPL41 MRPL12 MRPL15 MRPL3 MTERF4 MPV17L2
